Organism: Homo sapiens
Source: ChIP-Atlas target genes
Method: ChIP-seq peaks within 1 kb of the transcription start site, averaged over public experiments; at most 1,000 genes are listed

Genes ranked by mean peak score (1000):
NPAS4, MTRNR2L2, XKR7, IQSEC3, INSM2, MED23, SNRPB2, HTR5A, ZBTB49, LYAR, STX16, MTRNR2L8, MAP3K7, H4C12, NUF2, PEX16, RANBP3, ABCC6, FANCL, MRPL44, ZNF843, FAM227B, DTWD1, USPL1, HMGB1,
SCFD1, MED10, HECTD1, CHGB, WDR36, RAB37, HEMK2, HEATR5A, DYNC2LI1, FRA10AC1, MOB4, G2E3, CRB1, CRNKL1, CFAP61, ZNF337, ABT1, RWDD1, MBIP, DTD2, GOPC, SF3A3, DNAJC10, ZFP1, DDX18,
METTL9, PEX3, ADAT2, EFTUD2, DCP1A, DNAAF19, GOSR2, DPY19L4, NUP153, MIPOL1, HBS1L, SLC44A1, TSN, RTF2, SNX5, MGME1, GTF2H2C, COPS7B, STEAP2, NOL10, SNRPB, POLR3E, SECISBP2L, LRRC59, STX18,
MARCHF7, H4C11, DDX1, TBC1D32, ARHGAP5, NBPF1, FBXO33, PGRMC2, GINS1, TMEM230, STK4, TCFL5, GTF2H2C_2, TBC1D19, RBM28, NOL7, CCT2, GMCL1, DYNLT2, INTS12, GSTCD, ERMARD, GCFC2, VTA1, NMBR,
CCNT2, CTNNB1, PTPN4, COMMD8, GSPT1, MTERF1, RPS15A, CEP295, GTF2H2, ZKSCAN8, NRL, DCAF11, PTP4A2, FAM149B1, ECD, PFDN4, MRTFB, TCAIM, SGF29, HIBCH, ZC3H6, WFDC3, DNTTIP1, BCL2L2-PABPN1, BCL2L2,
ASCC1, ANAPC16, SMARCAL1, GDAP1, PPP3CA, POLR1D, AGPS, GMNN, SCO1, PLCB1, ADPRM, SLC25A21, AP1AR, MRPS18C, HELQ, CDK5RAP1, SEC23A, POLE4, THUMPD1, DCTN1, RPS7, RPS6, OPA1, TDP2, ACOT13,
USP40, ZNF23, EPB41L4B, AP3S2, NDUFAF5, ESF1, ZSCAN30, TOX4, RAB2B, NME1-NME2, NME1, LUC7L, GPN1, CCDC121, PLEKHM3, FAM174A, DHRS4, ARL6IP1, DR1, TMEM14A, PCNA, FDXACB1, CFAP68, TRMT11, RBKS,
BABAM2, ZNF292, MIA2, TMEM242, FOXN2, HMGCS1, THOC3, SGO2, DDX19B, RBM45, MITD1, SDHAF3, EXOC2, SSBP1, SCAF11, DCP1B, UCHL5, RO60, PPARD, LDAH, DNAH7, C16orf46, IKZF3, ANKRD36C, WTAP,
UGP2, SOD2, PIK3R3, NUP54, NOL11, NDUFA12, GCA, C14orf119, ACIN1, ZSCAN12, ZNF391, RBBP9, ORC4, NAGK, MBD5, RPL5, E2F6, UGGT1, TMA16, CEP126, TTC32, SLC35F5, NBN, MMADHC, ATR,
ACYP2, YAE1, STT3B, LHFPL5, FLRT3, ALG1, MRPL21, IGHMBP2, MRPL40, HPS5, HIRA, GTF2H1, TANK, DNAH14, CPLX2, PIKFYVE, MORN2, DHX57, RALGAPA1, MTF2, SLC35A3, CMTR2, ROMO1, NFS1, MFAP3,
FAM114A2, SRP54, LYRM4, FARS2, SNRNP48, KLHL9, CIAO2A, ATP23, PPP1R11, PKIG, ITGB3BP, EFCAB7, DHDDS, FITM2, CDC5L, ATP5F1E, PSMD3, NDUFS3, KBTBD4, ARB2A, RSRC1, KANSL3, TEX10, SLC7A6OS, PRMT7,
DTX2, TMEM126A, MFF, KATNA1, EIF3C, TOMM34, WDR33, SERINC3, NUBP1, DCAF10, ETAA1, C19orf53, KRR1, FBXO4, EIF2B3, BAZ2B, GFPT1, ZNF2, TMEM209, RBM12, MPZL3, CPNE1, TM9SF1, SEC62, MTMR2,
FAM177A1, MTLN, MTIF2, PPIL1, COG7, TBL3, HEATR5B, GPATCH11, MYH7B, MAGOHB, HEATR3, GSS, ARL14EP, YWHAB, SCN9A, RBSN, DHX40, AARS2, XRCC5, TTC8, TEFM, SUPT7L, SLC4A1AP, RANBP2, PPP1CB,
SAYSD1, MXD1, SURF6, RPL15, REXO2, NKIRAS1, NHLRC1, ITPRID2, COQ9, CIAPIN1, POLR2J3, MIA3, ANKRD36, ZNF441, KDM8, UBR2, TXNDC9, POLR2C, MRPL45, LOC101928764, EIF5B, CFAP20, TMEM217, TBC1D22B, VRK2,
IPO4, COPS8, ZNF354B, RABGGTA, MRPS31, LCA5, HUS1, CHEK1, CCDC28A, TMEM161B, NCOA3, ZNF165, PSMA6, CCDC59, ASXL1, SNF8, LTV1, EXOC6B, CTR9, CBFA2T2, ZNF425, ZNF398, PHF10, ENOSF1, AFTPH,
ZSCAN9, TMED5, MANEA, LMAN1, CCDC18, CASC3, APPBP2, STEAP1, NOC3L, MRPL27, EME1, C17orf75, RPL37A, PLS1, ATG16L1, ZCCHC4, YTHDF3, RNF43, RFC1, FOXJ3, ADGRG6, TAF1B, ZNF451, SPAG16, RMP64,
ICE2, EDEM2, SPATC1L, PIGF, EIF2D, CRIPT, C1orf53, ARL6, BIRC6, TRMT61B, TMEM182, SOS1, SLC67A2, KAAG1, DSTYK, DNAJC19, DCDC2, ZCCHC9, POMP, KIAA1586, CCDC66, C6orf89, WDR43, TRIM44, SCGN,
RPS3A, TUBGCP3, NUTM1, NOP10, FTCDNL1, CYCS, BRMS1L, LOC389831, IFNAR1, TTLL4, TRMT6, SLC31A1, MRPL3, MCM8, FKBP15, THAP6, SHQ1, FEM1C, DYNC1I2, DNTTIP2, ALG10, WASHC5, UBE2Q1, TRIP4, TMEM106B,
NSMCE2, EIF3CL, NOPCHAP1, UBE2E3, NDUFS7, COMMD2, BAZ1A, PSME3, NOP9, DHRS1, ASCC3, ZBTB45, WDR35, TAF11, PMS1, PCBP2, ORMDL1, MAT2A, VCPKMT, SUPT3H, RMDN2, NDC80, METTL4, ZNG1A, VPS13B,
PANK2, FIP1L1, CTNNBL1, ATP5MC2, SPOP, HDAC4, YTHDC1, IFT70A, SMIM15, MPHOSPH10, MCEE, BIRC2, ABCF1, TSGA10, REL, MTFR2, C2orf15, TTPAL, THAP5, LUC7L2, DNAJB9, WAC, GOSR1, ATP5MG, ZNF343,
XRN2, TCAF1, RSL1D1, RNF103, CHD8, TCP1, SLC24A1, SEC31A, MRPL18, INTS14, RPL37, PRKAR1A, H4C15, H4C14, DHRS4L2, PPT1, TRIM26, NPHP1, CEP192, BMS1, BET1, VDAC2, IFT56, TRAPPC12, CRBN,
CDC16, ASNSD1, ASDURF, SRSF1, PHF3, PBK, MTX2, EPM2A, RNPC3, PDXDC1, MED4, EEF1E1, ZSCAN26, ZNF501, TMEM18, RRN3, NUP85, HINT3, DARS1, CD302, ASF1A, SNRPC, DUS2, DDX28, TSLIG2,
ZC3H15, FAM162A, CCNL1, MIX23, CCDC150, ASPH, SPTLC1, RSPH3, OLA1, NET1, KPNA5, EXD2, ZNF322, PKP4, LANCL1, GEMIN2, CPS1, CCDC148, TRIM37, SRFBP1, MNMIP1, GNL2, EXOSC9, TIGD1, ORC2,
TSLIG3B, ERCC4, EIF4E2, ZNF274, VPS37A, RPS20, IDH3B, FRG1, CNOT7, RNF146, LRP6, GCLC, FAM228B, SSR3, SDR39U1, PSMD9, HPD, PEX39, RLF, PPP1R3C, PPM1D, MRPL17, KIFAP3, RPL24, PCNX4,
NAA20, INSIG2, PPP4R3B, MNAT1, CRY1, CNTRL, C5, TIPIN, SVOP, RPGRIP1L, KDM3A, FTO, CCNC, VPS16, RNF141, PRMT5, PCED1A, MRPL39, METTL3, BLOC1S6, ATP6V1C1, SRSF7, NUP107, GTF2H4, CSTF1,
AURKA, NAT10, MARCHF8, IQCB1, H1-2, EXOSC6, EAF2, CNEP1R1, CBX1, ABCC5, TMEM186, PMM2, ETFDH, C4orf46, TASOR, SLC30A6, LEMD3, KIF16B, CEP135, BCL10, TP53I3, PTRHD1, NOB1, ITFG2, EIF2S2,
CENPO, CCDC126, FASTKD4, RBM22, PIGBOS1, PIGB, FUS, IFT38, TAF3, SF3B6, NGDN, ZC3H8, WASHC2C, PTCD3, PRORP, PPP2R3C, POLR1A, MAK16, DDX5, ARPC3, UTP25, TM9SF4, SRSF6, SRSF11, SLC25A26,
PCTP, NPM1, LRRC40, DDX47, DDX19A, C7orf25, ACSL3, SS18, RRM2B, EXO1, SMIM8, MEMO1, MCM9, MARCHF4, CDC73, YARS1, TIPRL, SLC25A32, S100PBP, PMS2, NUS1, MMAA, GOLPH3, EMC2, DCAF13,
CAPS2, CSTPP1, ASXL2, AIMP2, UBR4, PFN4, MRPS28, RUVBL1, GFM1, EPRS1, EEFSEC, ASNS, STAM2, SF3B5, MTHFD2L, IMMT, TRMT5, STARD6, SLC38A6, PCYOX1, NACA, C18orf54, BUD13, ZMYM6, VPS29,
RPTOR, RAD9B, PSMD7, PALB2, HAUS4, GTF2H3, ELP1, EIF2B1, DCTN5, COG6, ABITRAM, ZCCHC7, URB1, PHF20, MINPP1, LSM2, GORAB, GON4L, EPS8, CCNI, ZNG1E, ZNG1C, CAP2, ZNF76, ZHX3,
VAMP4, USP31, UNC50, RBM7, FBXL17, DZIP3, CRYM, COA5, CIP2A, C11orf71, ADRA1D, ABHD12, TTC14, SPEF2, SEC23B, NAPG, ANKAR, ACTR3, NUFIP2, METTL2A, LYRM2, ALKBH3, ABCD3, AAR2, RNF149,
BPHL, TTC12, KBTBD3, GPCPD1, COMMD3-BMI1, COMMD3, AASDHPPT, VPS33A, USP37, TACO1, PARK7, MYNN, MRPS23, MDP1, IPO11, CNOT9, TRMO, THUMPD3, ST3GAL2, PPP1R3D, POLG2, PBLD, NSUN6, KLHL12, HNRNPH3,
GINS3, FAM217B, ANKEF1, ZNF300, UFL1, UBAP2L, TPRKB, STAT1, SLC39A10, OCLN, MSMO1, MAP4K5, EIF1, EBAG9, DYNLRB2, LTAP1, ATL1, ATF2, ADSS2, ZNF71, RANBP6, NUCLEOLIN, ADPGK, TFIP11, TASP1,
NDUFB6, DMAP1, CPPED1, ANKRD36B, TMX3, SECISBP2, MRPS5, MAGEF1, LIN54, KLHL20, CCDC88A, CCDC102B, KICS2, WDR7, VPS35L, USP42, PDCD6IP, PA2G4, DNAJC27, CHD9, CD2AP, ZNF112, WDHD1, TMEM169, TBCK,
SOCS4, RIOK1, POLR3F, PECR, DZANK1, CAGE1, BTF3, AIMP1, AHCYL1, SLC25A36, RGPD8, RGPD6, RGPD5, RBM18, PNPT1, MRRF, UQCC6, SRSF2, RAB5IF, PPWD1, MORC2, MFSD11, KCNE1, CENPK, ARHGEF12,
AGGF1, TOR1AIP1, SAXO1, RRAGA, PHOSPHO2, NBEAL1, MERTK, DHX9, CEBPZ, CDKN2C, CFAP210, CACTIN, TOB1, PPME1, PCIF1, NCOA5, ILKAP, IFNGR1, GRPEL2, C2CD5, C2CD3, ANXA7, WDR48, TFB1M, SCN11A,
PIGU, NUDT15, FBXO48, FAM110A, COA3, CNTD1, CDIP1, CIMIP6, APLF, ANKRD12, YPEL5, PDE11A, IMPDH2, DYNC2I1, DNAJB12, COX18, ARHGAP18, ZNF527, WDR75, SLC39A3, PSMD12, PRKRA, PJVK, EIF4A3, BLOC1S5,
ZSCAN25, UBFD1, SLC35B3, SIRT5, RAD54L2, PPP1R12A, PIK3C2A, PARG, FCF1, FASTKD1, ESD, EARS2, CRLS1, C10orf88, AREL1, AATF, PYGB, PRPF4, CETN3, CDC26, ATF7-NPFF, ATF7, RPL31, MSL2, MKS1,
ANAPC10, AGL, ABCE1, UBE2Z, TEP1, PSMD14, CNOT2, SUGCT, RAB18, MPLKIP, KPNA2, CPEB4, AIG1, TTI1, TOP3B, RPRD1B, PRMT2, MOCS2, MLH3, SLC60A2, GNAI3, DUS4L-BCAP29, DUS4L, COG5, RIMOC1,
ATXN1L, SPRYD7, SCAND1, POLR1F, PDRG1, NEDD4, ERLEC1, CUL5, ASB3, ARID5B, SDHAF4, RAB35, LSM8, TUBD1, TMEM131, TINF2, SNX29, RPS6KB1, RPS16, PPIP5K2, PINX1, PDCL3, GIN1, ATG5, TPGS2

Factor: ZNF572 (zinc finger protein 572)
